# ZNF575 (zinc finger protein 575)

Organism: Homo sapiens
Source: ChEA3 tissue library, innate immunity
Content: genes co-expressed with the factor in samples of this tissue

Co-expressed genes (300):
SERPINB11, AC093698.1, CYCSP1, CTD-2301A4.1, OR10G3, CYCSP48, AC092638.2, RP13-483F6.2, RP11-758G22.1, AC092106.2, RP11-104C4.6, RP11-51L5.3, RP11-133L14.2, ATP6V1G1P6, RP11-497J7.2, CYCSP27, METTL24, RP1-138B7.4, RP1-19N1.1, CYCSP38, ADIPOR1P2, FCF1P5, AC096775.2, TXNL1P1, RP1-128O3.5,
RP11-493E3.1, RP11-613G13.1, GPR142, MTND4LP5, RP11-118D22.3, SEPTIN12, ARF4P4, AC005488.11, PGPEP1L, RP11-509P12.1, CH17-39B16.2, FOLR1, RP11-804H8.5, RP11-404K5.1, RPL34P1, AC012066.1, SPAG11B, RP11-422P24.9, PKMP3, RPL30P7, RP11-697E2.9, RP5-890O15.3, RPS4XP15, PGAM1P12, RAP1BP3,
RP1-152L7.9, COX6B1P1, RP11-366L18.1, RP11-696L21.2, AC114776.1, DAZAP2P1, RPL22P11, NPM1P41, RP3-406A7.3, SPACA7, RPL31P7, RPS2P52, RP1-72A23.3, ALOX15P2, ANKRD65, RP1-95L4.3, RPL35P4, RPL29P12, RP11-291L19.1, RP11-264F23.1, PPIAP25, TRIM74, CLDN9, KRTAP9-6, UBBP3,
AC010878.3, AC114755.4, OR6M1, AC005255.3, AC005154.8, AC013439.4, CTC-448F2.3, AC006014.8, RP11-490K7.4, AC104076.2, CCNJP2, RPS4XP16, CTD-2267D19.4, RPS2P32, FAM133CP, ACER1, AC055733.1, DRC2, TPTE2P6, HNRNPA1P11, ABCG5, ADAMTS7P1, RP11-274B18.3, RP11-43D4.2, XPNPEP2,
RP11-402P6.15, FKBP1C, RP11-165H4.2, RP11-290L7.5, RFTN1P1, ZNF799, GHRL, ENPP3, RP11-51F16.8, RP11-111F16.2, FKBP6, RP11-678D18.1, INCA1, RP11-109P14.8, RPS3AP50, PPIAP29, PPIAP30, HNRNPA1P34, SH2D6, AC005176.2, HERC2P10, ARHGAP19-SLIT1, TFF2, RPS19P1, ESRP1,
TRIM50, GAPDHP64, ZNF41, RP11-641C17.1, TMEM233, RPL7P12, GAB3, CAVIN2, RP11-140L24.3, UBL5P2, TAF12, RPL10P14, MUSTN1, RP11-809N8.5, DUXAP7, HNRNPA1P47, WASH4P, SPDYE20P, LRRC41, FTOP1, MEF2B, RP11-288G3.4, KBTBD3, SLC25A3P2, GLYATL1P1,
ARSL, RP11-209A2.1, PRR29, NUDT17, ARMC2, RP11-339A7.1, HSPE1P10, COG5, AC004951.5, KNG1, ZFP92, MTND6P18, CH17-78J1.1, METTL22, TMCO2, XRCC1, SSX1, CTD-2290C23.2, RNF123, HMGB1P35, RP11-312J18.3, RP11-321C24.4, RPS3AP29, PLA2G4F, ESRP2,
CH17-270A2.2, EEF1GP5, BCS1L, MED9, RP11-366M4.11, RP11-141P6.1, MAK, CD1C, PKD1L3, RP11-467J12.4, HAAO, ZCWPW1, AC007163.1, TMEM234, RP11-529H22.1, DMBX1, RPL31P61, ENDOV, GOT2P2, ANKRD30BP2, ATP5F1AP3, RPL13P2, BNIP3P37, CALM2P3, RP11-432N13.2,
RP11-24M17.3, PPIAL4E, COX10, RP11-295P9.2, CCDC60, ZNF420, RP11-63E16.1, THAP4, SMUG1, FOXG1, NKAPP1, DNAAF6, FANCD2OS, MRPL58, PRAP1, RASA4DP, RP11-460G11.2, MYNN, CIAPIN1, MECR, PRKAG1, RPL7AP4, AC090602.2, CTC-281F24.3, PIGM,
SPATA3, GIPR, MTCO1P24, FAR2P3, U47924.6, AC092106.1, FAR1P1, AC105339.1, RP11-481K9.4, RP11-810O3.2, RP11-166B2.1, YTHDF2, CTB-88F18.3, RP11-667K14.8, CACNA1F, CH17-8C20.4, RP11-114H24.4, FAUP1, FAM238B, RPL15P1, PKIB, RP11-318G8.2, ZSCAN5A, RPL12P13, CCDC83,
INSC, NBPF17P, AC016753.1, POLDIP2, ZNF80, CRAT, HPSE2, RP11-142C4.5, RP11-665C16.1, PSMC1P2, RP11-307L3.2, MRM2, POTEH, CTC-539A10.7, RP11-417N10.3, USP9YP3, OR7E102P, MRPL49P1, MRPS18BP2, SYNGR3, RP11-639F1.3, RP11-180P8.5, RP11-1006G14.3, AC008427.2, RP11-641C17.3,
OSTCP8, ELMO2P1, RP11-116B19.2, RP11-708L7.9, GTSF1L, RPL34P22, ADARB2, CBLL2, AP1B1P1, RP11-349G13.3, MAGEA8, RP11-763B22.11, RP11-624D20.1, RP11-536P16.5, RP11-479O9.3, RP11-325E5.4, SNRPGP5, COX6CP17, CYP4A11, BDP1P, RP11-298C3.2, AC015977.5, RP1-300I2.2, RP11-239C9.1, RBPJP6
